Organism: Mus musculus
Source: miEAA, GO Annotations indirect mature

microRNAs (15):
- mmu-miR-298-5p
- mmu-miR-3089-5p
- mmu-miR-1199-5p
- mmu-miR-15a-5p
- mmu-miR-1195
- mmu-miR-709
- mmu-miR-876-5p
- mmu-miR-362-5p
- mmu-miR-5135
- mmu-miR-706
- mmu-miR-665-3p
- mmu-miR-703
- mmu-miR-149-5p
- mmu-miR-363-5p
- mmu-miR-804

microRNA set: regulation of ARF protein signal transduction (GO:0032012)
